Organism: Bos taurus
Source: Gene Ontology annotations
Aspect: biological process
Evidence codes: IEA electronic annotation; ISS sequence or structural similarity

Genes annotated directly (4):
- FUT4 (fucosyltransferase 4): involved in, IEA; ISS
- FUT9 (fucosyltransferase 9): involved in, IEA; ISS
- HHLA2 (HHLA2 member of B7 family): involved in, IEA
- JAK3 (Janus kinase 3): involved in, IEA

Further genes annotated to more specific terms (185):
A0A3Q1LT19, ABL1, AGER, AIF1, AKT1, ALOX5, AMBRA1, ANXA1, ARG1, ARG2, ASCL2, ASS1, B2M, BCL6, BMI1, BMP4, BOLA-DMB, BOLA-DOA, BOLA-DQA2, BOLA-DQB1, BOLA-DRA, BOLA-DRB2, BOLA-DRB3, BRD2, CARD11,
CAV1, CBLB, CCDC88B, CCL5, CD27, CD274, CD276, CD28, CD3E, CD40LG, CD44, CD47, CD5, CD6, CD69, CD80, CD81, CEBPB, CHST2, CSK, CTLA4, CYRIB, DAPL1, DLG5, DOCK8,
DPP4, DUSP10, EFNB2, EP300, EPHA4, ETS1, F1MUR8, FADD, FBXO38, FCHO1, FGL1, FOXJ1, FOXO3, FOXP3, FUT7, FYN, G5E5T5, GATA3, GCNT1, GLI3, GLMN, GPNMB, HSPD1, HSPH1, ICOS,
ICOSLG, IGF1, IGF2, IGFBP2, IHH, IL12A, IL12B, IL12RB1, IL15, IL1A, IL1B, IL21, IL23A, IL2RA, IL4, IL4I1, IL6, IL6ST, IL7, ILDR2, IRAK1, IRF1, ITGB2, JAK2, KAT5,
KLF4, LAG3, LAPTM5, LAX1, LCK, LEP, LGALS9, LOC507201, LOC615045, LOXL3, MIA3, NCKAP1L, NFAT5, NFKBIZ, NKAP, NLRP3, NOD2, NOS3, NR4A3, PAG1, PCK1, PDCD1, PDCD1LG2, PIK3R6, PLA2G2D3,
PLA2G5, PPP3CA, PRKAR1A, PTPN22, PTPRC, PYCARD, RAG1, RASAL3, RASGRP1, RC3H1, RC3H2, RELA, RHOA, RHOH, RIPOR2, SART1, SCRIB, SDC4, SELE, SELP, SHH, SIRPA, SKAP1, SMAD7, SOCS1,
SOCS5, SOX12, ST3GAL4, STAT5A, STAT5B, TBX21, TFRC, TGFB1, TIGIT, TIPE2, TMEM131L, TMIGD2, TNFRSF13C, TNFRSF21, TNFSF11, TNFSF14, TNFSF4, TNFSF9, TRAF6, TWSG1, TYK2, UFL1, VAV1, VNN1, VSIG4,
VSIR, VTCN1, WNK1, XBP1, ZAP70, ZBTB1, ZC3H12A, ZC3H8, ZDHHC21, ZP3

GO term: regulation of leukocyte cell-cell adhesion
Any process that modulates the frequency, rate or extent of leukocyte cell-cell adhesion.
Identifier: GO:1903037
Synonyms: regulation of leukocyte adhesion; regulation of leukocyte cell adhesion
Parent terms: is a regulation of cell-cell adhesion
Regulates: regulates leukocyte cell-cell adhesion
Child terms with annotated genes: regulation of monocyte aggregation (2); negative regulation of leukocyte cell-cell adhesion (66); positive regulation of leukocyte cell-cell adhesion (131); regulation of leukocyte adhesion to vascular endothelial cell (20)
